Organism: Homo sapiens
Source: KEA3, Cheng.PPI library
Content: binding partners compiled by Cheng and colleagues

Interacting proteins (13):
- CDK5 (cyclin dependent kinase 5)
- AP1M1 (adaptor related protein complex 1 subunit mu 1)
- PRTN3 (proteinase 3)
- AP1M2 (adaptor related protein complex 1 subunit mu 2)
- CLTC (clathrin heavy chain)
- AR (androgen receptor)
- AP2M1 (adaptor related protein complex 2 subunit mu 1)
- ALK (ALK receptor tyrosine kinase)
- CCNG1 (cyclin G1)
- HSPA8 (heat shock protein family A (Hsp70) member 8)
- CREBBP (CREB binding lysine acetyltransferase)
- USO1 (USO1 vesicle transport factor)
- AXIN1 (axin 1)

Kinase: GAK (cyclin G associated kinase)
